FXYD domain containing ion transport regulators (FXYD)
Homo sapiens, HGNC gene groups

References: PMID:41630949.

Identifier: HGNC group 3791

Members (7):
FXYD1, FXYD2, FXYD3, FXYD4, FXYD5, FXYD6, FXYD7
